Curated Gene Ontology annotations of one organism
Evidence codes: ISS sequence or structural similarity

mitochondrial inner membrane (cellular component, GO:0005743)
- MT-CYB (Cytochrome b): located in, ISS

Organism: Acrochordus granulatus
